Organism: Homo sapiens
Source: Gene Ontology annotations
Aspect: biological process
Evidence codes: IEA electronic annotation; IMP mutant phenotype; ISS sequence or structural similarity

Genes annotated directly (4):
- DYRK1A (dual specificity tyrosine phosphorylation regulated kinase 1A): involved in, IMP (has output APP) PMID:25556849
- ROCK1 (Rho associated coiled-coil containing protein kinase 1): involved in, IEA
- ROCK2 (Rho associated coiled-coil containing protein kinase 2): involved in, IEA
- TMED10 (transmembrane p24 trafficking protein 10): involved in, IMP PMID:16641999

Shown not to apply (1):
- PICALM (phosphatidylinositol binding clathrin assembly protein)

Further genes annotated to more specific terms (51):
- ABCA2 (ATP binding cassette subfamily A member 2)
- ABCA7 (ATP binding cassette subfamily A member 7)
- ABCG1 (ATP binding cassette subfamily G member 1)
- ADAM10 (ADAM metallopeptidase domain 10)
- APOE (apolipoprotein E)
- APP (amyloid beta precursor protein)
- BIN1 (bridging integrator 1)
- CASP3 (caspase 3)
- CHRNA7 (cholinergic receptor nicotinic alpha 7 subunit)
- CLU (clusterin)
- CSNK1E (casein kinase 1 epsilon)
- EFNA1 (ephrin A1)
- EPHA4 (EPH receptor A4)
- GDPD5 (glycerophosphodiester phosphodiesterase domain containing 5)
- GGA3 (golgi associated, gamma adaptin ear containing, ARF binding protein 3)
- GSAP (gamma-secretase activating protein)
- GSK3A (glycogen synthase kinase 3 alpha)
- HAP1 (huntingtin associated protein 1)
- IFNG (interferon gamma)
- IFNGR1 (interferon gamma receptor 1)
- IGF1 (insulin like growth factor 1)
- LRRTM3 (leucine rich repeat transmembrane neuronal 3)
- MIR103A1 (microRNA 103a-1)
- MIR153-1 (microRNA 153-1)
- MIR15A (microRNA 15a)
- MIR15B (microRNA 15b)
- MIR16-1 (microRNA 16-1)
- MIR186 (microRNA 186)
- MIR206 (microRNA 206)
- MIR24-1 (microRNA 24-1)
- MIR298 (microRNA 298)
- MIR29A (microRNA 29a)
- MIR29B1 (microRNA 29b-1)
- MIR29C (microRNA 29c)
- MIR339 (microRNA 339)
- MIR361 (microRNA 361)
- MIR455 (microRNA 455)
- NTRK2 (neurotrophic receptor tyrosine kinase 2)
- PICALM (phosphatidylinositol binding clathrin assembly protein)
- PIN1 (peptidylprolyl cis/trans isomerase, NIMA-interacting 1)
- PRNP (prion protein (Kanno blood group))
- RECK (reversion inducing cysteine rich protein with kazal motifs)
- RELA (RELA proto-oncogene, NF-kB subunit)
- RTN1 (reticulon 1)
- RTN2 (reticulon 2)
- RTN3 (reticulon 3)
- RTN4 (reticulon 4)
- SLC2A13 (solute carrier family 2 member 13)
- SORL1 (sortilin related receptor 1)
- SP1 (Sp1 transcription factor)
- TNF (tumor necrosis factor)

GO term: regulation of amyloid-beta formation
Any process that modulates the frequency, rate or extent of amyloid-beta formation.
Identifier: GO:1902003
Synonyms: regulation of beta-amyloid formation
Parent terms: is a regulation of amyloid precursor protein catabolic process
Regulates: regulates amyloid-beta formation
Child terms with annotated genes: positive regulation of amyloid-beta formation (22); negative regulation of amyloid-beta formation (34)
